MKS complex
Gallus gallus, Gene Ontology annotations

A protein complex that is located at the ciliary transition zone and consists of several proteins some of which are membrane bound. Acts as an organiser of transition zone inner structure, specifically the Y-shaped links, in conjunction with the NPHP complex. The MKS complex also acts as part of the selective barrier that prevents diffusion of proteins between the ciliary cytoplasm and cellular cytoplasm as well as between the ciliary membrane and plasma membrane.

Identifier: GO:0036038
Synonyms: MKS module
Parent terms: is a protein-containing complex; part of ciliary transition zone
Aspect: cellular component
Evidence codes: IBA biological aspect of ancestor; IEA electronic annotation; ISS sequence or structural similarity

Genes annotated directly (9):
- B9D1 (B9 domain containing 1): part of, IBA; IEA
- CC2D2A (coiled-coil and C2 domain containing 2A): part of, IEA
- KCTD10 (potassium channel tetramerization domain containing 10): part of, IEA
- MKS1 (Meckel syndrome, type 1): part of, IBA
- TCTN1 (tectonic family member 1): part of, IBA; IEA
- TCTN2 (tectonic family member 2): part of, IBA; IEA
- TMEM17 (transmembrane protein 17): part of, IEA; ISS
- TMEM231 (transmembrane protein 231): part of, ISS; IEA
- TMEM67 (transmembrane protein 67): part of, IEA
